Organism: Bos taurus
Source: Gene Ontology annotations
Aspect: molecular function
Evidence codes: IBA biological aspect of ancestor

Genes annotated directly (1):
- LTB4R: enables, IBA

GO term: leukotriene B4 receptor activity
Combining with leukotriene B4, LTB4, to initiate a change in cell activity. Leukotriene B4 is also known as (6Z, 8E, 10E, 14Z)-(5S, 12R)-5,12-dihydroxyicosa-6,8,10,14-tetraen-1-oate.
Identifier: GO:0001632
Parent terms: is a leukotriene receptor activity
